Organism: Mus musculus
Source: TargetScan Mouse
Method: predicted from conserved seed matches in 3' UTRs; 8mer sites are usually the strongest, then 7mer-m8 and 7mer-A1

Predicted targets whose best site is 7mer-1a (11):
- Arhgap4 (Rho GTPase activating protein 4)
- Arhgef37 (Rho guanine nucleotide exchange factor 37)
- Arpp19 (cAMP-regulated phosphoprotein 19)
- Col8a1 (collagen, type VIII, alpha 1)
- Ercc6l (excision repair cross-complementing rodent repair deficiency complementation group 6 like)
- Galnt3 (polypeptide N-acetylgalactosaminyltransferase 3)
- Gpc4 (glypican 4)
- Hnrnpa3 (heterogeneous nuclear ribonucleoprotein A3)
- Kif14 (kinesin family member 14)
- Pcgf3 (polycomb group ring finger 3)
- Rfx1 (regulatory factor X, 1 (influences HLA class II expression))

Predicted targets whose best site is 7mer-m8 (134):
AI593442, Antxr2, Anxa9, Ap3m1, Atp13a3, Atp2c1, Atp6v1g1, Bach1, Bahcc1, Brf2, C5ar2, Cacna2d4, Cacnb4, Camk2g, Camk2n1, Cep20, Cep57, Chd9, Chl1, Chst2, Cops2, Cpeb3, Csf1, Csgalnact2, Ctdspl2,
Cux1, Cxcl12, Cycs, Dennd6a, Dhcr24, Dnajc6, Dnmt3a, Elavl4, Enah, Esrp2, Eya2, Eya3, Fam168b, Fsd1l, Fst, Gabarapl2, Gfod1, Gm17349, Gna13, Greb1, Grsf1, Hcn1, Hoxb3, Iars2, Igf1r,
Igfbp4, Il17rd, Il1rapl1, Itgb3bp, Kalrn, Kazn, Kcnk10, Kctd4, Kdm5a, Klf12, Klhl29, Lingo2, Lnpep, Lrp6, Lrrn4, Lsm11, Map1b, Mex3c, Mib1, Mosmo, Mpp7, Mrrf, Mrtfb, Mypn, Ndufb9,
Nfib, Nkd1, Nol4, Npas3, Nsg2, Nuak1, Nudt5, Orc4, Pcdh20, Pcdh9, Pde3a, Pde4d, Pepd, Pex19, Pgap2, Pik3ap1, Plag1, Plagl2, Plekhm3, Pls3, Plxna4, Prickle2, Prpf4b, Pten, Ptprg,
Pura, Rab11a, Rbm25, Rps6ka3, Rtn4, Sertad2, Sh3bgrl, Sh3pxd2a, Slc39a8, Slitrk1, Smarcc1, Spire1, Srrm2, St6galnac3, Stam, Surf2, Susd6, Tax1bp1, Tbc1d16, Tead1, Tlk1, Tmem150b, Tmem167, Tmem236, Tmub2,
Trim2, Tti2, Twist1, Ubap2l, Ugcg, Vamp1, Wnt2, Yipf6, Zfp608

Predicted targets whose best site is 8mer (72):
Cript, Xkr6, Frs2, Rcor1, Fhit, Eif4g3, Tcim, Tpte, Ypel1, Amot, Ubl3, Snx16, Hoxd3, Bicdl1, Nap1l1, Hycc2, Clpx, Stc2, Klf13, Cfap36, Rc3h2, Slc25a46, Tmem33, Sstr4, Apbb2,
Hunk, Dyrk2, Raver2, Ndp, Ahsg, Pde10a, Fstl5, Rpe, Pcsk1, Ube2e3, Tab3, Asxl2, Tap1, Prrx1, Arid2, 1700025G04Rik, Dpp10, Bhlhb9, Ano3, Msi1, Adarb1, Clint1, Mgmt, Elmo2, Meis1,
Pigm, Glrx2, Pak5, Kmt2e, Map2k6, Epha4, Chd6, Fhl5, Jmy, Gm26596, Ormdl2, Atxn1, Sestd1, Tsc22d2, Adam22, Crp, Ppm1e, Fgf14, Zyg11b, Ubxn7, Oscp1, Slc5a8

microRNA family: miR-532-5p
